Organism: Homo sapiens
Source: DSigDB
Evidence: approved drug, PubChem bioassay activity

Targets (9):
- CYP3A4 (cytochrome P450 family 3 subfamily A member 4)
- CYP2C9 (cytochrome P450 family 2 subfamily C member 9)
- CYP2D6 (cytochrome P450 family 2 subfamily D member 6 (gene/pseudogene))
- CYP2C19 (cytochrome P450 family 2 subfamily C member 19)
- CYP1A2 (cytochrome P450 family 1 subfamily A member 2)
- AKR1C3 (aldo-keto reductase family 1 member C3): IC50 0.48 uM; IC50 1.1 uM
- AKR1C2 (aldo-keto reductase family 1 member C2): IC50 31.3 uM
- PTGS1 (prostaglandin-endoperoxide synthase 1): IC50 0.211 uM
- PTGS2 (prostaglandin-endoperoxide synthase 2): IC50 12.4 uM; IC50 17.001 uM

Compound: NAPROXEN
